Phenotype: mitophagy reduced
Species: Caenorhabditis elegans
Database: WormBase phenotype annotations
Description: Animals exhibit reduced levels of mitophagy, the selective autophagy process in which a mitochondrion is degraded by macroautophagy, compared to control.
Identifier: WBPhenotype:0002573
Parent terms: is a mitophagy abnormal

Genes whose perturbation gives this phenotype (3):
- fndc-1 (FUN14 domain-containing protein fndc-1): (allele) WBPaper00056926
- wrn-1 (ATP-dependent helicase wrn-1): (allele) WBPaper00058882
- utp-20 (DRIM domain-containing protein): (allele) WBPaper00058882
